retinal cone dystrophy 4
Rattus norvegicus, Alliance of Genome Resources disease annotations

A cone dystrophy that has material basis in homozygous mutation in the CACNA2D4 gene on chromosome 12p13.

Identifier: DOID:0081023
Synonyms: CACNA2D4-RELATED CONDITION; CACNA2D4-RELATED DISORDERS; CACNA2D4-RELATED RETINOPATHY; RCD4
Parent terms: is a cone dystrophy; is a retinitis pigmentosa
Evidence codes: IEA electronic annotation

Associated genes (1):
- Cacna2d4 (calcium voltage-gated channel auxiliary subunit alpha2delta 4): implicated via orthology, IEA based on CACNA2D4 (Hsa)
